mitochondrial double-strand break repair via homologous recombination
Aspergillus nidulans FGSC A4, Gene Ontology annotations

The repair of a double-strand break in mitochondrial DNA in which the broken DNA molecule is repaired using homologous sequences.

Identifier: GO:0097552
Synonyms: mtDSB repair via homologous recombination
Parent terms: is a recombinational repair; is a mitochondrial double-strand break repair
Aspect: biological process
Evidence codes: IBA biological aspect of ancestor; IEA electronic annotation

Genes annotated directly (2):
- ANIA_00556 (MRX complex nuclease subunit): involved in, IBA; IEA
- ANIA_03619 (MRX complex DNA-binding subunit): involved in, IEA
